Cell type: Stem cell, Blood, Acute Myeloid Leukemia
Species: Homo sapiens
Database: CellMarker 2.0
Cell Ontology: CL:0000034
Papers: Identification of leukemic and pre-leukemic stem cells by clonal tracking from single-cell transcriptomics. Nature communications 2021 (PMID 33649320)
Tissue: Blood
Condition: Acute Myeloid Leukemia

Marker genes (1):
- CD34 (CD34 molecule): experiment (PMID 33649320)
